Organism: Saccharomyces cerevisiae S288C
Source: Gene Ontology annotations
Aspect: biological process
Evidence codes: IEA electronic annotation; IGI genetic interaction; IMP mutant phenotype

Genes annotated directly (4):
- PRY1 (sterol-binding protein): involved in, IGI with PRY2 PMID:28365570; IGI with PRY3 PMID:28365570; IEA
- PRY2 (sterol-binding protein): involved in, IGI with PRY3 PMID:28365570; IGI with PRY1 PMID:28365570; IEA
- PRY3 (Pry3p): involved in, IGI with PRY2 PMID:28365570; IGI with PRY1 PMID:28365570; IEA
- PXA1: involved in, IMP PMID:8670886

Further genes annotated to more specific terms (11):
PEX11, YAT2, RSB1, FAT3, PXA2, FAT1, CAT2, YAT1, FAA1, FAA2, FAA4

GO term: fatty acid transport
The directed movement of fatty acids into, out of or within a cell, or between cells, by means of some agent such as a transporter or pore. Fatty acids are aliphatic monocarboxylic acids liberated from naturally occurring fats and oils by hydrolysis.
Identifier: GO:0015908
Parent terms: is a lipid transport; is a monocarboxylic acid transport
Child terms with annotated genes: medium-chain fatty acid transport (1); long-chain fatty acid transport (11); fatty acid transmembrane transport (6)
